imaginal disc-derived appendage development (GO:0048737)
Drosophila melanogaster, FlyEnrichr library GO Biological Process 2018

Set type: genes annotated to a Gene Ontology biological process

Genes (14):
- aos (argos)
- Egfr (Epidermal growth factor receptor)
- drl (derailed)
- trx (trithorax)
- Syx1A (Syntaxin 1A)
- Socs36E (Suppressor of cytokine signaling at 36E)
- vn (vein)
- sona (sol narae)
- wds (will die slowly)
- vg (vestigial)
- Ubx (Ultrabithorax)
- elB (elbow B)
- Dll (Distal-less)
- Alh (Alhambra)
